Disease: Pena-Shokeir syndrome type I
Species: Homo sapiens
Database: DisGeNET, all sources
UMLS: C1276035
Class: Disease or Syndrome

Score 0.3 or more (8):
- MUSK (muscle associated receptor tyrosine kinase)
- RAPSN (receptor associated protein of the synapse)
- DOK7 (docking protein 7)
- NUP88 (nucleoporin 88)
- MYOD1 (myogenic differentiation 1)
- GBE1 (1,4-alpha-glucan branching enzyme 1)
- SLC18A3 (solute carrier family 18 member A3)
- ASCC1 (activating signal cointegrator 1 complex subunit 1)

Score 0.1 to 0.3 (19):
GLE1, NEB, RYR1, CHRND, CHRNG, KLHL40, ACTA1, CHRNA1, CNTN1, GBA1, KIF5C, TPM2, TPM3, CNTNAP1, KLHL41, MYPN, NEK9, LGI4, KBTBD13

Score below 0.1, mostly text-mined (13):
- ACTB (actin beta)
- COL1A2 (collagen type I alpha 2 chain)
- DPAGT1 (dolichyl-phosphate N-acetylglucosaminephosphotransferase 1)
- DTNA (dystrobrevin alpha)
- PDHA1 (pyruvate dehydrogenase E1 subunit alpha 1)
- OFD1 (OFD1 centriole and centriolar satellite protein)
- KIF14 (kinesin family member 14)
- NMNAT2 (nicotinamide nucleotide adenylyltransferase 2)
- SYNE1 (spectrin repeat containing nuclear envelope protein 1)
- FLAD1 (flavin adenine dinucleotide synthetase 1)
- PIGS (phosphatidylinositol glycan anchor biosynthesis class S)
- TUBB2B (tubulin beta 2B class IIb)
- AGRN (agrin)
